# negative regulation of epithelial to mesenchymal transition involved in endocardial cushion formation

Organism: Gallus gallus
Source: Gene Ontology annotations
Aspect: biological process
Evidence codes: IEA electronic annotation

Any process that stops, prevents or reduces the frequency, rate or extent of epithelial to mesenchymal transition involved in endocardial cushion formation.

Genes annotated directly (1):
- TGFB2 (transforming growth factor beta 2): involved in, IEA

Identifier: GO:1905006
Synonyms: down regulation of epithelial to mesenchymal transition involved in endocardial cushion formation; down-regulation of epithelial to mesenchymal transition involved in endocardial cushion formation; downregulation of epithelial to mesenchymal transition involved in endocardial cushion formation
Parent terms: is a negative regulation of cardiac epithelial to mesenchymal transition; is a regulation of epithelial to mesenchymal transition involved in endocardial cushion formation
Regulates: negatively regulates epithelial to mesenchymal transition involved in endocardial cushion formation
